Organism: Homo sapiens
Source: miEAA, GO Annotations indirect mature

microRNAs (41):
hsa-miR-3126-5p, hsa-miR-4487, hsa-miR-372-5p, hsa-miR-6129, hsa-miR-4510, hsa-miR-3685, hsa-miR-7106-5p, hsa-miR-6127, hsa-miR-192-5p, hsa-miR-6133, hsa-miR-155-3p, hsa-miR-224-3p, hsa-miR-6130, hsa-miR-204-5p, hsa-miR-766-5p, hsa-miR-7853-5p, hsa-miR-1252-5p, hsa-miR-4710, hsa-miR-125a-3p, hsa-miR-3667-3p, hsa-miR-4731-5p, hsa-miR-1321, hsa-miR-31-5p, hsa-miR-6875-5p, hsa-miR-6124,
hsa-miR-1255b-2-3p, hsa-miR-4756-5p, hsa-miR-1537-3p, hsa-miR-105-5p, hsa-miR-651-3p, hsa-miR-659-5p, hsa-miR-215-5p, hsa-miR-7109-3p, hsa-miR-335-5p, hsa-miR-3665, hsa-miR-5684, hsa-miR-6834-5p, hsa-miR-4739, hsa-miR-6077, hsa-miR-522-3p, hsa-miR-1301-3p

microRNA set: canonical Wnt signaling pathway involved in mesenchymal stem cell differentiation (GO:0044338)
